Organism: Homo sapiens
Source: Harmonizome dataset InterPro Predicted Protein Domain Annotations
Set type: protein domain
Association: protein-protein domain associations by sequence similarity to domain signatures
Measurement: association by computational motif search

Genes (7):
KPNA1 KPNA2 KPNA3 KPNA4 KPNA5 KPNA6 KPNA7

Set: Importin subunit alpha
Link: https://www.ebi.ac.uk/interpro/entry/IPR024931
